# Human enterovirus C104 VP3

Organism: Homo sapiens
Source: Enrichr library Virus-Host PPI P-HIPSTer 2020
Set type: human proteins that interact, or are predicted to interact, with a virus or viral protein
Resource: http://phipster.org/

Genes (40):
- APP (amyloid beta precursor protein)
- ARHGEF4 (Rho guanine nucleotide exchange factor 4)
- ATP1B1 (ATPase Na+/K+ transporting subunit beta 1)
- BAG3 (BAG cochaperone 3)
- BRCA1 (BRCA1 DNA repair associated)
- C4BPB (complement component 4 binding protein beta)
- CD46 (CD46 molecule)
- CD55 (CD55 molecule (Cromer blood group))
- CD8A (CD8 subunit alpha)
- CFH (complement factor H)
- CFHR1 (complement factor H related 1)
- CFHR2 (complement factor H related 2)
- CFHR3 (complement factor H related 3)
- CFHR4 (complement factor H related 4)
- CFHR5 (complement factor H related 5)
- CSMD1 (CUB and Sushi multiple domains 1)
- CSMD2 (CUB and Sushi multiple domains 2)
- CSNK2A1 (casein kinase 2 alpha 1)
- EP300 (EP300 lysine acetyltransferase)
- FBLN7 (fibulin 7)
- FN1 (fibronectin 1)
- GABBR1 (gamma-aminobutyric acid type B receptor subunit 1)
- GRB2 (growth factor receptor bound protein 2)
- ICAM1 (intercellular adhesion molecule 1)
- LILRB2 (leukocyte immunoglobulin like receptor B2)
- NPM1 (nucleophosmin 1)
- SELP (selectin P)
- SFN (stratifin)
- SRC (SRC proto-oncogene, non-receptor tyrosine kinase)
- SRPX (sushi repeat containing protein X-linked)
- STAT1 (signal transducer and activator of transcription 1)
- STAT3 (signal transducer and activator of transcription 3)
- SVEP1 (sushi, von Willebrand factor type A, EGF and pentraxin domain containing 1)
- VCAM1 (vascular cell adhesion molecule 1)
- YWHAB (tyrosine 3-monooxygenase/tryptophan 5-monooxygenase activation protein beta)
- YWHAE (tyrosine 3-monooxygenase/tryptophan 5-monooxygenase activation protein epsilon)
- YWHAG (tyrosine 3-monooxygenase/tryptophan 5-monooxygenase activation protein gamma)
- YWHAH (tyrosine 3-monooxygenase/tryptophan 5-monooxygenase activation protein eta)
- YWHAQ (tyrosine 3-monooxygenase/tryptophan 5-monooxygenase activation protein theta)
- YWHAZ (tyrosine 3-monooxygenase/tryptophan 5-monooxygenase activation protein zeta)
